UPK3BL
Homo sapiens, Enrichr library BioPlex 2017

Set type: proteins that physically interact with the named protein or belong to its complex
Resource: http://bioplex.hms.harvard.edu/

Genes (18):
ASIC4, BTN2A1, CDC50A, EVA1C, FSHR, ICOSLG, IL20RA, KCNS3, LRRTM1, MCOLN3, PCDHB16, PLXDC2, SPINT2, TEX28, TMED6, TMPRSS3, TSPAN17, ZNRF4
